thymus gland disease
Rattus norvegicus, Alliance of Genome Resources disease annotations

disease of thymus gland

Identifier: DOID:533
Synonyms: disease of thymus gland; thymus gland disorder
Parent terms: is a endocrine system disease; is a lymphatic system disease
Child terms with annotated genes: Thymus Neoplasms (2)
Evidence codes: IMP mutant phenotype

Associated genes (1):
- Foxn1 (forkhead box N1): implicated, IMP PMID:26931321; IMP (Foxn1<em1Nips>) PMID:26931321; IMP (Foxn1<em2Nips>) PMID:26931321

Further genes annotated to more specific terms (2):
- Dnmt3b (DNA methyltransferase 3 beta)
- Aqp4 (aquaporin 4)
